# LEFLUNOMIDE

Organism: Homo sapiens
Source: Enrichr library DGIdb Drug Targets 2024
Set type: protein targets of a drug or compound
Resource: https://dgidb.org/

Genes (10):
- DHODH (dihydroorotate dehydrogenase (quinone))
- CYP3A4 (cytochrome P450 family 3 subfamily A member 4)
- SMN1 (survival of motor neuron 1, telomeric)
- CYP1A2 (cytochrome P450 family 1 subfamily A member 2)
- CXCL8 (C-X-C motif chemokine ligand 8)
- HTT (huntingtin)
- SMN2 (survival of motor neuron 2, centromeric)
- NFE2L2 (NFE2 like bZIP transcription factor 2)
- ATAD5 (ATPase family AAA domain containing 5)
- RAB9A (RAB9A, member RAS oncogene family)
